Set: r7 part of basolateral reticular formation
Species: Mus musculus (genes given as human orthologs)
Database: Harmonizome dataset Allen Brain Atlas Adult Mouse Brain Tissue Gene Expression Profiles
Set type: tissue
Association: gene-tissue associations by differential expression of gene across tissues
Measurement: gene expression by in situ hybridization

High expression (787):
GTF3A, FGF20, DHX37, MSGN1, MRFAP1, C8orf74, MRPL30, FSHB, IRGM, GPR183, DMRTA1, STOX1, HILPDA, CIAO2A, MALL, SHE, HNRNPR, TTC9C, ING1, SLC35B3, PPP2R3C, ATXN1, ZNF319, PPHLN1, WDR89,
ZNF618, ASB11, PLEKHS1, ZNF654, RNF6, CHCHD2, TBC1D15, MRPL33, RIC3, WDFY4, WDR72, OLA1, PHOX2A, GPHA2, KDM5D, DHX9, CLN8, EFCAB11, BTBD6, SMG8, SPN, JAK3, DAPL1, RTL8B, RAB13,
EIPR1, MTDH, EXOSC1, ASB14, FLT3LG, VEGFD, LOC100505478, APLP1, EI24, TBX15, DDB2, TNNT2, ST8SIA4, TNNI3K, PRAF2, PGC, AXIN1, COQ5, GORASP2, KAT5, FBXO44, VWC2L, DDX27, ZP2, GGT6,
MAP4K5, FLYWCH2, IFT22, SMCO1, EEF1E1, PRRG1, PRSS35, SAT2, PTPRT, PTCD2, PARP16, MUL1, UBQLN1, APOA1, NAIF1, PCYT1B, GP9, TPCN2, PDE8A, YIPF7, UBE2N, DDX60, ZMPSTE24, ADAMTSL4, NDRG4,
PRPF18, CRYGS, QRSL1, WDR70, SLC1A7, RPL13A, RELB, NFE2L1, C12orf43, DNAJB14, TTBK1, FDPS, PIK3CA, TEAD4, ADCYAP1R1, JUN, ZDHHC21, TAS2R60, CD300LF, H3C8, ADGRE1, ENGASE, GPAT4, RBMS1, REEP1,
NACA, SUMO1, ANAPC2, KCNA7, RAP2C, HDAC11, S100A14, C1orf74, C10orf71, DIO1, DRG1, PGAM1, PAK4, KCTD5, TRDN, CACUL1, TAS2R38, DDIT4, TMEM252, TIGD4, TUBA3E, SRP68, ZFP3, DIS3L, GPATCH2L,
FCGBP, ZNF329, USP50, LRRC73, THTPA, UTS2B, PHKG1, DCAF8, AMDHD2, SYCP3, PSPN, OR2C1, GPHB5, PRRX2, COL2A1, FAM111A, BET1L, MOSPD3, KBTBD11, NSG1, GTF3C5, MAP2, NPVF, XPNPEP2, CBY3,
ANGPTL6, TAPBP, TCF25, HMGXB3, ZC2HC1B, DDR1, KLF1, DNAJC21, NCKIPSD, MXD3, ATP6AP1, SMO, CCDC34, FOXO4, TMTC2, TMEM128, ZFP69, ZNF358, PRODH2, CCDC159, ATG14, KRT28, VPS35L, SRMS, SLC38A1,
MYBL2, CDC42BPB, FSIP2, LCOR, BEST2, SPOUT1, RABGAP1, POLR3E, TARM1, F11, TPI1, TWNK, CD164L2, UCP3, TMCO5A, CDC50A, RPL17, KLHDC10, IL10RA, SGF29, KHK, NDUFV1, EPS15, PLEKHB2, PCNX3,
KPLCE, C2CD4A, RPL14, MRPS7, PRSS42P, COA4, BCAS2, CCNO, CAPN3, SNX8, WNT10B, PLAAT5, C4orf50, NKPD1, CDC34, NEURL1B, SGCB, SLC25A12, DPYSL4, HMX1, CABP4, RBM4B, LY6G6D, GNA14, DDX11,
CADPS, BCAS3, CCT4, RPL27A, SLC25A39, ERVFRD-1, NOD2, CFAP74, AGR2, KIF26B, KLHDC7A, KLF7, GARIN5A, TFAM, MAGED1, LNPEP, NR1H3, OR4M1, SYCN, FRMD4B, COIL, FBXO17, PLAC8, DIPK1A, SNN,
LILRB4, FASTKD3, IDH3G, MED8, NDUFAF7, RCL1, NSDHL, MRPS15, CHP1, ELAVL1, SPRTN, CFAP97, S1PR4, TM7SF2, ANKIB1, ANKAR, WNT4, DNAH2, SPACA4, CIMIP2B, RNF222, TMEM60, DND1, LIMS1, PUDP,
NAF1, CCDC70, ELAPOR2, LRSAM1, AWAT1, TGFBR3, SPRYD3, ARHGEF1, C1QBP, PPP1R27, R3HCC1L, FOXR1, CCM2, GGCT, FAM216B, AMPH, MTOR, RHOJ, KGD4, MARCHF10, TAPT1, NUPR2, USP5, NUS1, PRUNE2,
PYGO2, BCL6B, COXFA4, PSMC1, CDCA4, FAM89A, DNAJC1, TJP3, RIC8A, RANBP1, KRT4, VPS50, RBM38, PRG3, ZNF559-ZNF177, SLC9A6, RNF220, IL18RAP, ATP5PB, MESP2, OFD1, SNURF, HELB, OLIG3, SLC35B4,
ZHX3, ABTB2, ATP5PO, NOX3, ZNF771, AVL9, SLC33A2, IL6R, GRINA, SBK3, SPMIP8, C16orf86, ZBTB7C, SLC38A4, ZNHIT2, PLK3, SLC10A5, CASP8AP2, RAP1GAP, MS4A6A, IFT70B, IL12RB1, CTSB, MBOAT1, GNG3,
PGCKA1, SOX21, ABHD10, GTF3C6, CMBL, PARVB, RTRAF, BORCS8, MBTPS2, KCNA3, SLC25A5, UBE3C, UBE2Q2, RPP14, MC3R, MOSPD1, METTL6, PITHD1, PRKAR1B, SART3, PP2D1, COPS5, FAM149B1, C10orf62, ETNK1,
DBNL, ARID3A, TAF1D, AK3, STX17, CCR4, TONSL, TMEM52B, KCNS3, PRORP, LAMTOR4, EIF2S2, MAVS, DCUN1D1, BRD8, AGPAT4, ATP6V1F, RUSF1, CCNE2, SPATA7, PRKAB1, THG1L, ARHGAP35, FANCA, TNFSF14,
SLC20A1, DAD1, CBY2, GLRX3, TULP4, NODAL, LIN9, CDC50B, AMBN, TAAR2, CYP7A1, NSRP1, BLTP3B, PSMF1, C16orf78, PJVK, PSMB7, SURF1, CSGALNACT2, AKAP11, WNT2B, RTL8C, PRKAR1A, ACAT2, RCC1L,
BPIFC, POU4F1, RANBP3, RASSF7, TFDP2, SECISBP2, INPP5F, B4GALNT3, UBE2W, SFRP2, SLC25A11, HAO1, MIF, ABAT, ANKRD46, NRG4, SEZ6L2, NDUFV2, ATOX1, CETN2, NRAP, DYNC1LI2, APLNR, ZNF665, TMEM139,
PRKAA1, GML, EXOG, SLC60A2, SNX19, TSACC, MOCS2, FAM90A1, AQP11, KLHL26, TULP1, MKRN3, BICDL1, MAP6, XIAP, SERINC3, SLC35F6, DRAXIN, LYZL6, LDLR, PRELID3A, CPLX1, THEM4, HSPA9, MINDY1,
HLCS, ASPNAT, FMN1, PDCD11, TMED5, MKNK2, DNALI1, AARD, GUCY1A2, PAX4, SMURF1, TBATA, METTL15, STOML2, RHOV, MAPRE3, CYTH1, TRMT10A, ADAMTS17, PJA1, TCF19, POU4F3, EDN2, SLC18A1, JADE3,
BIN1, UBR4, HAUS2, NMRK1, MFN2, SEPTIN4, RPL28, APOA5, SMG9, IMPG1, PSKH1, PAPSS2, NPAS4, CCDC169-SOHLH2, AHSG, TNFRSF11B, HEBP2, TNFSF18, TUBB4A, GABARAP, CALML5, TAT, KLHL12, PIK3C3, UPK2,
MRM1, THRSP, RSAD1, PAK2, VILL, RGS19, KIF1A, EGFL6, TMEM25, DKK2, SDR39U1, C1QTNF2, MMP19, FOLR2, FAM170B, FRG1, MMP3, KCNA10, RPS11, ABLIM2, MTMR3, HNRNPF, MIX23, KNOP1, APBB1,
CCDC185, MSMO1, HDLBP, PRDM5, GPX2, MCM9, DPP6, MRE11, SPDL1, PSMC6, BBS2, GEMIN5, TRAF3, GALNT1, SAR1B, TMEM184B, WWP1, MIER2, TMC4, TMEM61, RNF213, HMX3, GUCY2F, ACTR5, NSUN6,
TAFA5, TPH2, ZDHHC12, NFATC1, JUNB, SUCLA2, ELOC, ABCB8, OAS3, PTPRM, ACTR1A, NLRP9, LAMP1, SHQ1, MRPS21, DOK4, RPS24, KRT73, EDEM1, SULT4A1, BCL2L1, OR10V1, C6orf136, PAQR8, KASH5,
PKIB, SNAPIN, KISS1, STUB1, IFNG, LGALS9B, GDI2, MTF1, SCN9A, SNTA1, LUM, GJD2, ALKBH3, MOB3B, PAQR5, FTO, AARS1, PRRG4, PLCL1, TMEM192, VARS1, CYP1B1, SOD1, SSC5D, OTOP3,
BCLAF3, ADAM19, POPDC2, HSPD1, LRBA, PSMA7, STAB2, POU2F3, NAE1, SAMD15, PANX1, SLC9A8, CASS4, BPIFA3, TAL2, ASIC5, LIPT2, ANO2, C2orf42, PAQR7, AMER1, NOL6, MYO15A, NAPSA, ATP6AP2,
NTF4, CEP164, SLC2A3, OR4K1, JAG2, SETD7, MYC, CPTP, TSC22D1, UFC1, EIF2S3, SYT13, DCP2, PLSCR4, PBRM1, NFE2L2, MFAP4, ITPR3, SEMA4A, APOBR, CCNH, TIMM13, CHM, IL33, SORD,
MAP7D1, ITGA1, ZNHIT1, ANKLE1, CHRNA7, TRIOBP, ALG9, STX19, TOR4A, ERI2, PILRB, ZDHHC19, TTF2, PPIL4, NAT1, TSC22D4, LIMK2, ATP5MJ, ANKRD33, OR13A1, SLC39A13, CNTLN, CNIH1, STMN3, DNAAF2,
METTL21A, F2RL3, PIGF, SLIRP, CUEDC2, TRMT11, KCNG1, MC4R, KLK14, SC5D, GSDME, CAV1, THAP12, RBBP5, KIAA2013, CSNK1G2, ZSWIM9, RAB44, UTF1, RPS27A, COPS9, SVIL, ZNF341, SYCE2, PXK,
CETN3, AKAP12, FOXA3, TTBK2, ETV3, VDAC1, VSNL1, SSBP1, DCK, ARHGEF37, MED18, HMOX2, ACY3, INTS9, HCRTR1, AKR1C3, PRDX4, NRCAM, LMNTD2, WBP2NL, PHB1, MMP9, RNF208, MAP3K20, TMEM171,
PLEKHG4, ELAVL3, RPL7A, PSMD11, NEK3, WNT8B, MAPK12, TLR8, BLTP3A, PATL2, HDHD2, ZSCAN29

Low expression (705):
RNASE13, TEKT5, SESN2, ZBTB22, BCAR3, ASRGL1, S100A8, INPP1, SVBP, CDH15, NFIX, AMOTL2, FLI1, UGT2A2, RFX4, PTHLH, ZP1, PTK2, PODNL1, FAM20A, SLC17A9, METAP2, BICDL2, CYP20A1, ZSCAN5B,
CSTF3, ZDHHC7, GTSF1, ARHGEF26, UQCC4, PNPLA1, C7orf25, PKDREJ, CD300A, OR5AR1, DUSP29, RNASE4, IL31RA, ARHGAP1, OTUD6A, TRPV4, DDO, ARSI, KCNF1, APOLD1, MMRN1, GATA5, ALX3, CD44, RGS13,
ELMO2, FBXO4, AKAP14, PGLS, SELPLG, LRATD2, PLEC, PSD2, GDF6, AGXT, ACADVL, CNNM4, KCNK16, CCNT1, FCSK, ALDH3A2, SERTM1, SYT6, S1PR3, ZNF426, MPP3, ZNF648, KIF16B, SLC50A1, SLMAP,
AP4E1, KCNJ4, TJP2, FNDC9, SPTBN1, HMG20A, ETV4, SLC10A2, WWTR1, NXPH3, NAA35, SLC71A2, FKBP10, CNFN, CHRNA9, SLC7A11, AIDA, LAPTM5, TAFA3, MMP14, CYBA, SLC28A1, EPB41L2, UQCC6, WHR1,
DPEP2, SYNE2, SSU72, ELK3, TTYH1, SAPCD2, SMYD5, SLC25A18, EPS8L2, TNNC1, KLF4, WFIKKN2, FAM133B, SOX8, DUSP23, LCN2, SAA2-SAA4, HACL2, PGPEP1, PTPRC, CATSPERD, ZBTB34, ZNF316, SLC29A3, SYNE4,
IFITM3, POLR2D, LTBP1, LPP, PITX2, PPP1R16B, GJC1, IL38, CHRNA10, VSIR, LACC1, CHRNB2, RREB1, NTN1, SIX5, PER2, DYNLT4, EFCAB6, EXOC3L4, CLK4, CDK2, CTDSP1, PDE5A, CKAP2, GTF2A1,
FGF3, MYT1L, FAM81A, KCNQ4, DCPS, H2BC18, TTC23L, SSX2IP, CXCR5, BHLHE40, PCDHA6, SPATA25, TSPAN15, SIGLEC1, WNT5B, PRDM9, API5, ERO1B, CALCRL, LYG1, IL12A, EIF2AK2, POGK, CACFD1, CCAR2,
VASH1, FAM107A, CACNA1S, PDX1, PUM1, LZTR1, SAP130, QRFPR, PLEKHA2, EPOR, CYP21A2, UNC13B, CNTN3, FAM47A, P2RX7, KANSL1, TMEM132A, EDNRB, ZNF91, HSPA1L, PTPRA, ERRFI1, THBS4, MED16, CSF2RA,
METTL25B, ABHD13, C1QC, SNX18, TLX1, CCIN, MICAL1, WFS1, MED17, KCNJ9, RTBDN, KAT2A, HNRNPH3, TNRC18, RAB5C, OLFML3, GPR162, RLN1, PCED1B, BCL9, MYCL, DIS3L2, PCDHB4, MOCS3, TMEM229A,
MYO1B, ESYT2, PDZD11, EYA1, ANO1, FAAP100, WFDC8, CLPS, C16orf90, SSUH2, CLPB, TCF4, GKN1, IFFO2, CSTPP1, WASF2, CLNK, WNT3A, EVA1C, NGF, TEX38, ZHX2, ERBB3, WNT2, ACIN1,
ANGEL1, UACA, KIF4A, KPTN, THYN1, EPHA1, TTC13, IVNS1ABP, LCN8, VEGFA, UGT1A4, USH2A, ST8SIA6, MPV17L2, CD37, BANP, MAFF, C1orf185, SDCCAG8, SNX24, USP24, RPL37, PRKG1, TYROBP, F2RL1,
TEX13A, CDK19, ZNF428, TNXB, ACO1, ISL2, POLR2K, ITGB2, GDPD4, NFKBIZ, DSG1, MPRIP, UCN, NME6, CIRSR, HABP2, EPYC, ACVRL1, PTGER4, NEURL3, ESAM, CD38, PTPN21, PLAT, RPP25L,
MEGF10, IGFALS, FRAT2, GNB4, CCND2, PDIA2, IGFBPL1, CNOT3, MAK, SERTAD3, ZNF569, VAMP7, SLC9A2, RSPH4A, RANGAP1, EFNA2, NAGPA, POFUT3, MXD4, NR0B1, SH3RF2, TBC1D10A, SYNE1, VGLL2, PTGER3,
ASTL, HNRNPLL, GPR146, BNC1, ZNF12, MISP, H2AJ, SIKE1, PLCL2, SOBP, MUC15, E2F5, PCED1A, GRIA2, TRPM8, PTPN6, HEY2, SLC27A1, ARHGAP4, SND1, GPX6, SMOX, MMS22L, TMEM100, EGFR,
DUSP3, HSH2D, DCTN5, UNC45A, RUNX2, RHPN2, CLIP2, HSD11B1, PCK1, FERMT1, CCNT2, PCDHGB7, CHST7, IL10, SDK2, NCOR1, MAP3K1, RTTN, COL18A1, CFAP410, NGEF, PAWR, ITM2B, KDM5B, TEX9,
CHMP7, CTDSP2, ACAA2, HSF5, NINJ2, UGT1A1, SCNN1A, HMGN1, CD47, SLC44A4, ZNF416, UTP11, TMEM273, DDAH1, IL1RN, SLC46A2, ZNF280B, SCRN1, PLD4, MAP10, CERT1, RAI14, C9orf152, POU3F2, GAPT,
GPBP1, DNAI4, RPL21, PIP5K1A, ADGRL3, COMMD7, CPPED1, LRRD1, KRT79, PRPF6, SVEP1, NCAPH, SERPINF2, UBE2I, TES, UBTD2, SLC60A1, ART1, OR10W1, LRRC25, DNAJC17, GRIN2B, ARL13B, TMC8, CBFA2T3,
VPS45, GAL3ST2, KCNIP3, MID1IP1, SNTG2, RUMY1, TCF3, MVP, TRIL, NECTIN1, AGBL5, BMP2, PTGES3L, STXBP4, MMP25, POLE, DOCK3, PRDM6, RPL11, KLK9, SMARCD1, C1QB, NMD3, CHRND, AGER,
SH3PXD2B, ZNF43, PLCG1, ALX4, PLCXD3, TMEM68, DCTN6, FAM20B, CABIN1, PPP1R3D, MCUR1, HTRA3, CSNK1G1, NOP2, CCNYL1, LTAP1, ILK, MFGE8, ZC4H2, SDHC, OSBPL11, SH3D19, MBIP, ATP13A1, BST1,
PTPN7, MLF2, CDH19, DEPDC1, ARGLU1, SLC6A1, FZD3, IL36B, NEU3, METTL8, GATC, NPL, U2AF2, CAVIN3, WNT5A, ERLEC1, OR56A3, RNASEL, IFIT1B, CTSF, TCTN2, CCDC59, EFCAB5, ELL, POLR1D,
SDK1, CXCR1, CDK5R2, PABIR1, HNRNPL, TEX56P, TINAGL1, HR, PDK1, FLAD1, MARCHF7, ABCC4, CD200R1L, MAP3K21, MRPS17, PRKCQ, PLAGL1, ITGAV, FOXH1, ATP6V0A2, ALAS1, LOXL4, RAP1B, ELP6, FOXO3,
DPY19L3, TM4SF20, EXOSC10, RTP4, UCP1, MTCL1, RHPN1, PPIF, SNX15, MINDY4, HSF1, AHRR, CCT2, AKAP7, UVRAG, SLC25A29, SASH1, SETD2, MYLIP, GNG5, OTUD4, MTX1, HNRNPH1, DLG1, TREM2,
THRAP3, DGKZ, ZC3H12A, ZFP64, MFAP3, INTS14, PPWD1, CDC42SE1, E2F2, SETD4, KDELR1, SPINK1, PDE10A, SKA2, CDON, RNFT1, ACOT12, FKBP15, ARCN1, RYR1, DLX6, TREM1, FGF14, TRPA1, NUCKS1,
SLC16A11, DGAT2, SAXO5, COQ9, HACD2, SENP3, RPF2, C2CD4C, PLIN5, SFSWAP, TRIM40, ACAD10, NUP88, TNRC6B, MUC6, PCDHGA10, SP3, CPOX, DTX4, HAS2, C19orf67, IRX4, C1QA, MBOAT2, ZFAND6,
NR2F2, SERGEF, PROS1, DCSTAMP, ZNF664, PES1, BLK, VWA3B, NCF2, HOXA3, SIRAL2, PRAP1, WDR45B, THPO, OR2T1, SCN5A, RTN4, PRR3, AREG, SSTR4, AOAH, IRF5, UNC45B, VTN, ATAT1,
ADGRF2P, CDC42BPA, FUBP1, WDR5, TCOF1, DHX40, ICOS, RRS1, ANGPTL4, LGR4, SNAI3, ID1, TTC8, SAMD7, MTARC2, PITPNM2, EEF1D, SPRY2, GABRD, CASP6, SLC11A1, QPCTL, GARRE1, SLC6A20, MAT2A,
GPR151, MPV17L, SRSF6, RASD2, PFN4, CLEC11A, EBI3, FLCN, HNRNPU, MCL1, TOGARAM1, RNF141, CEMIP, SPSB2, CIRBP, HTRA1, SHISA7, CCDC157, AMN1, LOC102288414, NHLH2, MMP12, USP7, KLHL10, SLC46A3,
RGCC, LSM11, SPAG5, USP6NL, CHRDL1, ANG, BMP8A, E2F1, NOTO, ACOT1, BPTF, ST6GALNAC3, PPP6R2, LARS1, FXR2, PITX3, FHIT, LOC81691, PPAT, EFCAB9, OXNAD1, FAM13C, AMZ2, NOS2, NUMB,
PRRG3, AGBL3, CCDC27, PHC1, IER5
